GO0008308 voltage gated anion channel activity
Homo sapiens, miEAA, miRWalk GO mature

microRNAs (19):
hsa-miR-106a-5p, hsa-miR-10a-5p, hsa-miR-125b-5p, hsa-miR-1301-3p, hsa-miR-132-3p, hsa-miR-15b-5p, hsa-miR-186-3p, hsa-miR-196a-5p, hsa-miR-197-3p, hsa-miR-320a-3p, hsa-miR-320c, hsa-miR-324-3p, hsa-miR-335-5p, hsa-miR-34a-5p, hsa-miR-484, hsa-miR-615-3p, hsa-miR-744-5p, hsa-miR-877-5p, hsa-miR-92a-3p
